# Mowat-Wilson Syndrome

Organism: Homo sapiens
Source: Harmonizome dataset DisGeNET Gene-Disease Associations
Set type: disease
Association: gene-disease associations curated from genetic association studies
Measurement: genetic association by data aggregation from genome-wide association and other genetic association studies

Mowat-Wilson syndrome (MWS) is a multiple congenital anomaly syndrome characterized by a distinct facial phenotype, intellectual disability, epilepsy, Hirschsprung disease (HSCR; see this term) and variable congenital malformations. (Orphanet Rare Disease Ontology, Orphanet_2152)

Genes (10):
POGZ, SOX10, MEF2C, NHERF2, ZEB2, ARSD, GEMIN2, SCAF11, HOXA6, PHOX2B

Link: https://www.disgenet.org/browser/0/1/0/C1856113
